# ABCC1

Organism: Homo sapiens
Source: miEAA, miRTarBase mature

microRNAs (26):
- hsa-miR-339-5p
- hsa-miR-9-5p
- hsa-miR-345-5p
- hsa-miR-1825
- hsa-miR-23b-3p
- hsa-miR-98-5p
- hsa-miR-524-5p
- hsa-miR-1323
- hsa-let-7b-5p
- hsa-miR-1291
- hsa-miR-3180-5p
- hsa-miR-16-5p
- hsa-miR-7-5p
- hsa-miR-548o-3p
- hsa-miR-145-5p
- hsa-miR-224-5p
- hsa-miR-520d-5p
- hsa-miR-199a-5p
- hsa-miR-5195-3p
- hsa-miR-1-3p
- hsa-miR-5582-3p
- hsa-miR-615-3p
- hsa-miR-125b-5p
- hsa-miR-199b-5p
- hsa-miR-134-5p
- hsa-miR-361-3p
